# Brugada syndrome ORPHA:130

Organism: Homo sapiens
Source: Enrichr library Orphanet Augmented 2021
Set type: genes associated with a disease
Resource: http://www.orphadata.org/

Genes (122):
ABCA8, ABCC9, ADAMTS9, ADCY5, ADCYAP1R1, ADGRL3, AKAP6, AKAP9, ANK2, ASXL3, ATP1A2, CACNA1C, CACNA2D1, CACNB2, CADPS, CLSTN2, CMYA5, CNTN4, COL21A1, CPE, CSRNP3, CTNNA3, DCLK1, DMD, DST,
DUSP26, EML1, ERBB4, ESRRG, FAM13C, FILIP1, GALNT17, GPD1L, GPRC5B, GUCY1A2, HCN4, HHATL, HMGCLL1, HYDIN2, IGFBP5, INSYN1, ITSN1, KALRN, KCND3, KCNE3, KCNE5, KCNJ8, KCNT2, KIF1B, LAMA2,
LIFR, LIMCH1, LMOD1, MAGI1, MAGI2, MAP1B, MAP6, MAPK10, MAPK4, MPDZ, NCKAP1, NFASC, NRXN1, PARD3B, PBX1, PCDH17, PCLO, PDE1A, PDLIM3, PDZD2, PDZRN3, PGAP4, PHLDB1, PKP2, PLCXD3,
PLEKHA5, PLPPR4, PPARGC1A, PPP1R12B, PPP1R9A, PREX2, PRICKLE2, PRKAA2, PRKG1, PTPRD, PTPRT, RANGRF, RAPGEF4, RASL12, RBFOX1, RCAN2, RGS7BP, RNF150, RNF180, RUNX1T1, RYR2, SCN10A, SCN1B, SCN2B, SCN3B,
SCN4B, SCN5A, SCNN1A, SEMA3A, SEMA6D, SHISA6, SLC6A1, SLIT2, SLMAP, SORBS1, SORBS2, SPARCL1, SPHKAP, STOX2, TACC2, TJP1, TLN2, TMEM47, TRIM2, TRPM4, TTLL7, ZNF423
